Gene set: protein-cysteine S-acyltransferase activity (GO:0019707)
Species: Caenorhabditis elegans
Database: WormEnrichr library Coexpression Predicted GO Molecular Function 2018
Set type: genes predicted for the term from their co-expression with genes already linked to it

Genes (162):
spe-55, nte-2, D2045.5, ZK507.3, frk-1, best-6, F37A4.5, spe-6, C05C12.1, F59A3.8, cdc-25.4, clp-6, F53A2.11, spe-44, ZK622.1, C33F10.12, M7.7, kmo-2, B0524.2, ubc-24, T06C10.3, T05A7.6, Y69E1A.3, cysl-4, W03G9.5,
kin-5, paf-1, mib-1, T21G5.1, cpna-3, tag-314, B0218.5, C08F8.6, wht-5, T25B9.4, F57B9.8, H05L14.1, ttbk-8.2, F22B3.8, ZK507.1, scrm-7, ZK354.2, ZK945.8, cpb-2, C35E7.10, K09B11.5, C10G11.8, ZK970.8, uggt-2, Y52D5A.2,
T11F8.4, abt-1, W03A5.1, marc-2, C49C8.1, best-11, W01B6.5, Y116A8C.24, C56A3.8, cic-1, C18H7.4, F35C11.3, tag-344, acl-13, R10D12.10, C55B7.10, best-25, best-12, ZK354.6, Y69F12A.1, marc-1, C27D8.1, spe-8, twk-37, C56G2.5,
F26E4.5, elo-8, Y73B6A.1, C27D6.11, C50H2.7, kin-24, T15B12.2, C03C10.2, F38E1.3, M05D6.1, C06A8.6, kin-21, spe-41, F41G3.5, F21F3.2, zipt-11, htas-1, F23C8.8, ttbk-8.1, Y106G6E.1, C50F4.10, T05F1.8, catp-4, C09B9.85, kin-26,
abt-5, F25F2.1, fog-3, W06F12.3, ntp-1, C14A4.13, cbs-2, ZK666.8, K06H7.8, C52E4.7, wht-8, Y44A6D.5, F26A1.3, C55C3.8, acdh-8, T05C12.1, B0207.7, tag-191, scrm-6, clp-3, swt-4, klp-17, F33D11.7, F59A6.4, F53C3.1,
glna-3, scrm-5, ZC581.2, C09D4.3, Y43C5B.2, pck-3, K09E4.1, K11C4.1, spe-4, C26E6.1, C55C3.4, C28A5.6, F36H12.9, rnh-1.1, W02B12.12, C34B2.3, ttbk-2.2, nkb-2, best-26, wht-6, C14C10.1, ant-1.4, R11E3.1, ant-1.3, K07A3.3,
R13H9.6, T25B9.5, D2024.1, fer-1, wht-4, ttbk-2.1, C25A8.5, air-1, T19D12.5, gskl-2, Y38H8A.4, ZC581.7
